Organism: Schizosaccharomyces pombe
Source: PomBase single-locus phenotype annotations

Genes whose perturbation gives this phenotype (1):
- trz2 (3'-tRNA-processing endonuclease Trz2): trz2-1 (amino_acid_mutation, Not assayed or wild type, gel electrophoresis) PMID:23928301

Phenotype: mature mitochondrial tRNA absent from cell
A cell phenotype observed in the vegetative growth phase of the life cycle in which the amount of mature mitochondrial transfer RNA (tRNA) measured in a cell is too low to detect. Total tRNA or a specific tRNA may be affected.
Identifier: FYPO:0002585
Synonyms: mature mitochondrial transfer RNA absent from cell; mature mitochondrial tRNA absent from cell during vegetative growth; mature mitochondrial tRNA transcripts absent from cell; undetectable mature mitochondrial tRNA level
Parent terms: is a decreased mature mitochondrial tRNA level; is a RNA absent from cell during vegetative growth
